Elevated expression in Reproductive supporting cells (cell type group) (part 2 of 2)
Homo sapiens, Human Protein Atlas

Genes, continued:
- MGST3: (cell type enhanced, 1621.2 nCPM)
- DNAJC5G: (group enriched, 180.2 nCPM)
- HOXB7: (cell type enhanced, 435.4 nCPM)
- KRT35 (keratin 35): (cell type enriched, 4.1 nCPM)
- DNASE1L2 (deoxyribonuclease 1 like 2): (cell type enhanced, 9.0 nCPM)
- COL13A1: (cell type enhanced, 42.3 nCPM)
- PDIA4 (protein disulfide isomerase family A member 4): (cell type enhanced, 781.1 nCPM)
- ZNF793: (cell type enhanced, 76.2 nCPM)
- FRMPD1: (group enriched, 200.0 nCPM)
- ACOXL: (cell type enhanced, 293.6 nCPM)
- WNK3: (cell type enhanced, 724.1 nCPM)
- ENPP5: (cell type enhanced, 394.7 nCPM)
- EPPIN-WFDC6: (group enriched, 11.8 nCPM)
- SPINT4: (cell type enriched, 572.8 nCPM)
- CLPSL2: (cell type enriched, 2400.8 nCPM)
- CCKBR (cholecystokinin B receptor): (group enriched, 72.2 nCPM)
- POLQ: (cell type enhanced, 91.7 nCPM)
- SRSF1 (serine and arginine rich splicing factor 1): (cell type enhanced, 7.5 nCPM)
- DEFB124 (defensin beta 124): (group enriched, 5.7 nCPM)
- CRIPTO: (cell type enhanced, 22.7 nCPM)
- FBXO16: (cell type enhanced, 141.0 nCPM)
- TMEM150C: (cell type enhanced, 223.3 nCPM)
- ADAM28 (ADAM metallopeptidase domain 28): (cell type enhanced, 592.4 nCPM)
- HEY2: (cell type enhanced, 164.6 nCPM)
- GAMT: (group enriched, 1113.6 nCPM)
- ZNF705D: (cell type enhanced, 1.4 nCPM)
- PIGP: (cell type enhanced, 307.9 nCPM)
- OXCT1: (cell type enhanced, 534.8 nCPM)
- CLEC6A: (cell type enhanced, 2.0 nCPM)
- PLCD1 (phospholipase C delta 1): (cell type enhanced, 88.8 nCPM)
- RNASE13: (cell type enriched, 5.6 nCPM)
- OR10G4: (group enriched, 1.7 nCPM)
- SLC35G2: (cell type enhanced, 107.4 nCPM)
- WFDC10B: (group enriched, 75.9 nCPM)
- ANKRD18A: (cell type enhanced, 475.4 nCPM)
- NUDT10 (nudix hydrolase 10): (cell type enhanced, 30.6 nCPM)
- PHKA2: (cell type enhanced, 161.2 nCPM)
- MARCKSL1: (cell type enhanced, 862.9 nCPM)
- ARHGAP20: (cell type enhanced, 233.5 nCPM)
- CSTF3: (cell type enhanced, 245.4 nCPM)
- JAM2: (cell type enhanced, 322.1 nCPM)
- ATF7IP2: (cell type enhanced, 1021.0 nCPM)
- RHEBL1: (cell type enhanced, 39.7 nCPM)
- PNMA6A (PNMA family member 6A): (cell type enhanced, 55.1 nCPM)
- FAM153A: (cell type enhanced, 139.0 nCPM)
- AQP6: (group enriched, 79.6 nCPM)
- DEFB129 (defensin beta 129): (cell type enriched, 864.2 nCPM)
- SGIP1: (cell type enhanced, 646.9 nCPM)
- BRICD5: (cell type enhanced, 18.6 nCPM)
- FBXL19 (F-box and leucine rich repeat protein 19): (cell type enhanced, 34.5 nCPM)
- PIMREG: (cell type enhanced, 12.2 nCPM)
- DUSP2: (cell type enhanced, 497.3 nCPM)
- ENSG00000268163: (cell type enhanced, 85.9 nCPM)
- RTL9: (cell type enriched, 225.7 nCPM)
- OR8D4: (cell type enhanced, 25.1 nCPM)
- FBXO21: (cell type enhanced, 469.8 nCPM)
- SRRM1: (cell type enhanced, 895.9 nCPM)
- DRC9: (cell type enhanced, 454.2 nCPM)
- WFIKKN2: (cell type enhanced, 6.5 nCPM)
- NXF3: (cell type enriched, 249.3 nCPM)
- MAB21L3: (cell type enhanced, 44.9 nCPM)
- ZNF99: (cell type enhanced, 12.2 nCPM)
- CD52: (cell type enriched, 28427.8 nCPM)
- OR5AU1: (cell type enhanced, 2.0 nCPM)
- CPZ: (cell type enhanced, 1.6 nCPM)
- MAGEB1: (group enriched, 13.6 nCPM)
- ZNF98: (cell type enhanced, 197.9 nCPM)
- RIMS4 (regulating synaptic membrane exocytosis 4): (cell type enhanced, 76.2 nCPM)
- TMDD1: (cell type enhanced, 13.3 nCPM)
- GCSH (glycine cleavage system protein H): (cell type enhanced, 16.6 nCPM)
- ZNF417: (cell type enriched, 4.1 nCPM)
- TAS1R3: (group enriched, 81.4 nCPM)
- QPRT: (cell type enhanced, 454.0 nCPM)
- PHGDH: (cell type enhanced, 269.4 nCPM)
- HEPACAM2 (HEPACAM family member 2): (cell type enhanced, 338.9 nCPM)
- HOXB8: (group enriched, 10.7 nCPM)
- CST11: (cell type enriched, 1140.7 nCPM)
- SPINT3: (group enriched, 18.5 nCPM)
- HERPUD1 (homocysteine inducible ER protein with ubiquitin like domain 1): (cell type enhanced, 1965.2 nCPM)
- LAMP5: (cell type enhanced, 142.7 nCPM)
- MAGEB3: (group enriched, 21.6 nCPM)
- SLC2A7: (cell type enhanced, 5.7 nCPM)
- ANTXRL: (group enriched, 20.4 nCPM)
- ZMAT5: (cell type enhanced, 104.3 nCPM)
- ANKRD18B: (cell type enhanced, 131.0 nCPM)
- ITFG1: (cell type enhanced, 1253.7 nCPM)
- GATA5: (cell type enhanced, 40.2 nCPM)
- ST6GAL2: (cell type enhanced, 151.4 nCPM)
- SPESP1-NOX5: (cell type enhanced, 9.8 nCPM)
- POMT2: (cell type enhanced, 115.4 nCPM)
- SPDYE11: (group enriched, 1.1 nCPM)
- KIAA1210: (cell type enriched, 218.5 nCPM)
- NPPA: (cell type enhanced, 20.8 nCPM)
- MAGED2: (cell type enhanced, 752.6 nCPM)
- DAXX (death domain associated protein): (cell type enhanced, 87.3 nCPM)
- PWWP3B: (cell type enhanced, 265.2 nCPM)
- ZNF560: (group enriched, 22.5 nCPM)
- TCEAL7 (transcription elongation factor A like 7): (cell type enhanced, 51.1 nCPM)
- LAMA1: (cell type enhanced, 612.3 nCPM)
- NUP62CL: (cell type enhanced, 98.8 nCPM)
- FAM178B: (cell type enhanced, 115.2 nCPM)
- FAM236A: (group enriched, 24.5 nCPM)
- FOXL2NB: (cell type enhanced, 24.3 nCPM)
- MAGEA11: (group enriched, 56.3 nCPM)
- SAMD5: (cell type enhanced, 643.8 nCPM)
- STMN3: (cell type enhanced, 76.2 nCPM)
- CAMP: (group enriched, 2706.7 nCPM)
- REEP1: (cell type enhanced, 739.4 nCPM)
- EXOC3L1: (cell type enhanced, 14.6 nCPM)
- LMBR1: (cell type enhanced, 690.4 nCPM)
- GSDMA: (cell type enhanced, 8.6 nCPM)
- DDIT3 (DNA damage inducible transcript 3): (cell type enriched, 3123.3 nCPM)
- UBR3: (cell type enhanced, 853.7 nCPM)
- ZNF556: (cell type enhanced, 28.6 nCPM)
- VWA5B1: (group enriched, 281.7 nCPM)
- TCEAL5: (cell type enhanced, 110.8 nCPM)
- ASTN2: (cell type enhanced, 977.8 nCPM)
- ENSG00000285547: (cell type enhanced, 6.3 nCPM)
- SERHL2: (cell type enhanced, 50.3 nCPM)
- SLC16A11: (cell type enhanced, 53.1 nCPM)
- PABIR2: (cell type enhanced, 134.4 nCPM)
- AARD: (cell type enhanced, 77.9 nCPM)
- NICOL1: (cell type enhanced, 630.1 nCPM)
- NPFF: (cell type enriched, 840.0 nCPM)
- GGT1: (cell type enhanced, 30.3 nCPM)
- WFDC10A: (cell type enriched, 492.1 nCPM)
- CCN6 (cellular communication network factor 6): (group enriched, 46.5 nCPM)
- CRACDL: (cell type enhanced, 448.6 nCPM)
- DIAPH2: (cell type enhanced, 1959.1 nCPM)
- MEX3A: (cell type enhanced, 22.7 nCPM)
- STK11IP: (cell type enhanced, 70.0 nCPM)
- TMEM100: (cell type enhanced, 53.1 nCPM)
- SMOC1: (cell type enhanced, 278.8 nCPM)
- CELSR2: (cell type enhanced, 71.8 nCPM)
- KIF5C: (cell type enhanced, 275.8 nCPM)
- ZFYVE28: (cell type enhanced, 211.0 nCPM)
- DCXR: (cell type enhanced, 1490.2 nCPM)
- PATE2: (cell type enriched, 599.7 nCPM)
- NPPB: (group enriched, 35.4 nCPM)
- CDYL2: (cell type enhanced, 216.2 nCPM)
- CAMK2N1: (cell type enhanced, 528.7 nCPM)
- KCTD8: (cell type enhanced, 586.2 nCPM)
- CLEC18C: (group enriched, 9.8 nCPM)
- MTCL1: (cell type enhanced, 216.6 nCPM)
- PNCK: (cell type enhanced, 49.3 nCPM)
- IFIT2: (cell type enhanced, 240.9 nCPM)
- ZDHHC8 (zDHHC palmitoyltransferase 8): (cell type enhanced, 56.5 nCPM)
- HOXB2: (cell type enhanced, 240.0 nCPM)
- PPIP5K1 (diphosphoinositol pentakisphosphate kinase 1): (cell type enhanced, 125.0 nCPM)
- UNC80: (group enriched, 806.8 nCPM)
- SLC16A6: (cell type enhanced, 92.5 nCPM)
- KRT74 (keratin 74): (group enriched, 2.5 nCPM)
- PCDHGA1: (cell type enhanced, 13.7 nCPM)
- PEBP4: (cell type enhanced, 967.8 nCPM)
- SLC33A2: (cell type enhanced, 63.8 nCPM)
- SPAAR: (cell type enhanced, 178.8 nCPM)
- RHOC: (cell type enhanced, 692.2 nCPM)
- SPINK13: (group enriched, 844.9 nCPM)
- DEFB132: (cell type enriched, 665.9 nCPM)
- LRCOL1: (cell type enriched, 784.7 nCPM)
- OVCH2: (group enriched, 617.9 nCPM)
- RNASE12: (cell type enriched, 2.0 nCPM)
- BSND (barttin CLCNK type accessory subunit beta): (cell type enhanced, 38.8 nCPM)
- H3Y1: (group enriched, 2.1 nCPM)
- KRT222: (cell type enhanced, 2.3 nCPM)
- UFSP1: (cell type enhanced, 12.4 nCPM)
- CPNE7: (cell type enhanced, 75.0 nCPM)
- WFDC8: (cell type enriched, 529.2 nCPM)
- F8: (group enriched, 83.9 nCPM)
- FBN3: (cell type enhanced, 47.0 nCPM)
- DEFB134: (group enriched, 4.7 nCPM)
- HSPA5: (cell type enhanced, 2135.9 nCPM)
- GPR63: (cell type enhanced, 67.3 nCPM)
- ZNF726: (cell type enhanced, 27.8 nCPM)
- IPO11: (cell type enhanced, 189.6 nCPM)
- DEFB123: (group enriched, 229.5 nCPM)
- ZNF431: (cell type enhanced, 516.5 nCPM)
- SOWAHA: (cell type enhanced, 44.9 nCPM)
- CRELD2: (cell type enhanced, 328.9 nCPM)
- PLAAT4: (cell type enhanced, 414.4 nCPM)
- KDF1: (cell type enhanced, 65.9 nCPM)
- METTL21C: (cell type enhanced, 27.7 nCPM)
- ARC: (cell type enhanced, 135.8 nCPM)
- PROKR1: (cell type enhanced, 1.9 nCPM)
- R3HDM1: (cell type enhanced, 645.7 nCPM)
- TOX: (cell type enhanced, 787.2 nCPM)
- PDK3: (cell type enhanced, 335.0 nCPM)
- UBXN11: (cell type enhanced, 207.4 nCPM)
- C1orf232: (group enriched, 6.1 nCPM)
- PPP1R3F: (cell type enhanced, 109.4 nCPM)
- SLC25A21 (solute carrier family 25 member 21): (group enriched, 1023.1 nCPM)
- DCBLD2: (cell type enhanced, 478.7 nCPM)
- TDRD12: (cell type enhanced, 26.5 nCPM)
- NFKBIE: (cell type enhanced, 77.6 nCPM)
- CSDC2: (cell type enhanced, 77.9 nCPM)
- ARVCF (ARVCF delta catenin family member): (cell type enhanced, 126.6 nCPM)
- SPAG11A: (cell type enriched, 4477.7 nCPM)
- DHH: (group enriched, 95.7 nCPM)
- GPR31: (cell type enhanced, 1.3 nCPM)
- MRO: (cell type enhanced, 103.7 nCPM)
- PDK2: (cell type enhanced, 248.9 nCPM)
- SDK2: (cell type enhanced, 221.2 nCPM)
- KRT71 (keratin 71): (cell type enriched, 7.9 nCPM)
- MCF2: (cell type enhanced, 378.7 nCPM)
- CDK2AP2: (cell type enhanced, 903.5 nCPM)
- KCNK13: (cell type enhanced, 300.1 nCPM)
- HOXD1: (cell type enhanced, 84.5 nCPM)
- KLHDC8A: (cell type enhanced, 73.8 nCPM)
- DMRTC1: (cell type enhanced, 2.2 nCPM)
- DEFB119 (defensin beta 119): (cell type enriched, 2819.2 nCPM)
- KRTAP5-10: (cell type enhanced, 6.2 nCPM)
- MADCAM1: (cell type enhanced, 20.7 nCPM)
- PAX2: (group enriched, 335.6 nCPM)
- SP5: (cell type enhanced, 16.3 nCPM)
- SPOCK1 (SPARC (osteonectin), cwcv and kazal like domains proteoglycan 1): (cell type enhanced, 657.8 nCPM)
- ACOT1: (cell type enhanced, 66.5 nCPM)
- USP51: (cell type enriched, 259.6 nCPM)
- GPX6: (group enriched, 6.7 nCPM)
- L3MBTL4: (cell type enhanced, 1133.3 nCPM)
- FBXL22 (F-box and leucine rich repeat protein 22): (cell type enhanced, 37.7 nCPM)
- DEFB108B (defensin beta 108B): (cell type enriched, 63.2 nCPM)
- LCN12: (cell type enriched, 2624.3 nCPM)
- ISCA2: (cell type enhanced, 176.2 nCPM)
- SATL1: (cell type enhanced, 28.0 nCPM)
- OR9Q2: (cell type enriched, 3.4 nCPM)
- SCML1: (cell type enhanced, 689.3 nCPM)
- CLEC2D (C-type lectin domain family 2 member D): (cell type enhanced, 319.4 nCPM)
- SMIM44: (cell type enhanced, 7.3 nCPM)
- SEPTIN14: (cell type enriched, 599.3 nCPM)
- DISP1: (cell type enhanced, 713.4 nCPM)
- ATP8B2: (cell type enhanced, 113.2 nCPM)
- TMT1B (thiol methyltransferase 1B): (cell type enhanced, 136.3 nCPM)
- THRSP: (group enriched, 79.6 nCPM)
- C6orf141: (cell type enhanced, 83.8 nCPM)
- GGCT: (cell type enhanced, 341.4 nCPM)
- PLA1A: (cell type enhanced, 102.3 nCPM)
- MFSD2A (MFSD2 lysolipid transporter A, lysophospholipid): (cell type enhanced, 323.0 nCPM)
- SALL4: (cell type enhanced, 22.7 nCPM)
- NDRG4: (cell type enhanced, 196.3 nCPM)
- SYNE2 (spectrin repeat containing nuclear envelope protein 2): (cell type enhanced, 2034.3 nCPM)
- USP9Y (ubiquitin specific peptidase 9 Y-linked): (cell type enhanced, 603.4 nCPM)
- DNAJC10: (cell type enhanced, 434.1 nCPM)
- OR3A2 (olfactory receptor family 3 subfamily A member 2): (cell type enhanced, 41.7 nCPM)
- LRRC75B: (cell type enhanced, 42.7 nCPM)
- MSMO1: (cell type enhanced, 1438.3 nCPM)
- ALKBH8: (cell type enhanced, 56.8 nCPM)
- FDXR: (cell type enhanced, 207.6 nCPM)
- OR7A17: (cell type enhanced, 2.2 nCPM)
- CA8 (carbonic anhydrase 8 (inactive)): (cell type enhanced, 501.2 nCPM)
- TMEM213: (group enriched, 951.3 nCPM)
- TMEM64: (cell type enhanced, 428.2 nCPM)
- C1orf141: (cell type enhanced, 87.6 nCPM)
- TRAM1L1: (cell type enhanced, 9.1 nCPM)
- HOXD9: (cell type enhanced, 39.6 nCPM)
- INTS6L: (cell type enhanced, 239.2 nCPM)
- OBP2B: (group enriched, 13.2 nCPM)
- SHC4: (cell type enhanced, 243.0 nCPM)
- LRRN3: (cell type enhanced, 120.9 nCPM)
- SUSD3: (cell type enhanced, 240.1 nCPM)
- SHE: (cell type enhanced, 52.7 nCPM)
- TTC8: (cell type enhanced, 339.2 nCPM)
- MUC15: (cell type enriched, 5404.7 nCPM)
- COL2A1: (cell type enhanced, 58.3 nCPM)
- OR1D2: (group enriched, 2.0 nCPM)
- MPV17L2: (cell type enhanced, 69.2 nCPM)
- CPSF1: (cell type enhanced, 65.7 nCPM)
- FOXD4L1: (cell type enhanced, 1.1 nCPM)
- ATXN7L2: (cell type enhanced, 18.5 nCPM)
- TTC36: (group enriched, 382.3 nCPM)
- BX004987.1: (cell type enhanced, 1.1 nCPM)
- AP1S3: (cell type enhanced, 105.9 nCPM)
- VPS37D: (cell type enhanced, 30.6 nCPM)
- MDK: (cell type enhanced, 1095.7 nCPM)
- CH25H: (cell type enhanced, 80.5 nCPM)
- SPADH: (cell type enriched, 205.8 nCPM)
- SLC46A2: (cell type enhanced, 22.7 nCPM)
- DPF1: (cell type enhanced, 24.9 nCPM)
- ATOH7: (cell type enhanced, 1.6 nCPM)
- IFI27L1: (cell type enhanced, 158.1 nCPM)
- TAB3: (cell type enhanced, 258.5 nCPM)
- SELENOK: (cell type enhanced, 1379.1 nCPM)
- TMEM74: (group enriched, 191.8 nCPM)
- NUDT11: (cell type enhanced, 50.5 nCPM)
- TMEM278: (cell type enhanced, 2.8 nCPM)
- NBPF26: (cell type enhanced, 72.7 nCPM)
- CLDN14: (cell type enhanced, 43.9 nCPM)
- CST9L: (cell type enriched, 121.1 nCPM)
- SRARP: (group enriched, 91.9 nCPM)
- CTXN1: (cell type enhanced, 130.5 nCPM)
- ZNF385B: (group enriched, 1126.9 nCPM)
- SEC14L6: (cell type enhanced, 42.9 nCPM)
- SEC14L4: (cell type enhanced, 51.3 nCPM)
- WFDC11: (group enriched, 164.5 nCPM)
- C19orf73: (cell type enhanced, 22.7 nCPM)
- SELENOH: (cell type enhanced, 189.9 nCPM)
- RNASE9: (cell type enriched, 143.4 nCPM)
- SMIM10L2B: (cell type enhanced, 9.3 nCPM)
- DEFB127: (cell type enriched, 1189.8 nCPM)
- ZNF208: (cell type enhanced, 153.1 nCPM)
- IRX3: (cell type enhanced, 210.2 nCPM)
- FAM90A26 (family with sequence similarity 90 member A26): (cell type enriched, 12.0 nCPM)
- CARD10: (cell type enhanced, 45.2 nCPM)
- DEFB1: (cell type enhanced, 1284.0 nCPM)
- ESM1: (cell type enhanced, 16.3 nCPM)
- C1orf122: (cell type enhanced, 351.5 nCPM)
- SLC1A6: (cell type enhanced, 41.7 nCPM)
- LRRC3C: (cell type enhanced, 4.8 nCPM)
- LCN8: (cell type enriched, 2176.1 nCPM)
- CDH3 (cadherin 3): (cell type enhanced, 350.3 nCPM)
- PNMA8C: (cell type enhanced, 10.0 nCPM)
- TMSB15B: (cell type enhanced, 12.9 nCPM)
- PRAF2: (cell type enhanced, 263.8 nCPM)
- GDF3: (group enriched, 4.9 nCPM)
- ITM2B: (cell type enhanced, 6027.5 nCPM)
- SLC5A12: (cell type enhanced, 223.1 nCPM)
- RUNDC1: (cell type enhanced, 99.9 nCPM)
- ZNF536: (cell type enhanced, 377.2 nCPM)
- CMTR1 (cap methyltransferase 1): (cell type enhanced, 130.7 nCPM)
- PDIA6: (cell type enhanced, 1039.1 nCPM)
- EME1: (cell type enhanced, 63.9 nCPM)
- BRSK2: (cell type enhanced, 32.2 nCPM)
- FOXP3: (cell type enhanced, 4.0 nCPM)
- ADGRG2: (cell type enhanced, 2215.1 nCPM)
- HPRT1: (cell type enhanced, 397.3 nCPM)
- DPYSL3: (cell type enhanced, 449.3 nCPM)
- SH2D4B: (cell type enhanced, 34.7 nCPM)
- DPP6: (cell type enhanced, 1585.5 nCPM)
- GOLGA7B: (cell type enhanced, 33.8 nCPM)
- HECW2: (cell type enhanced, 382.9 nCPM)
- WDR81 (WD repeat domain 81): (cell type enhanced, 28.6 nCPM)
- XAB2 (XPA binding protein 2): (cell type enhanced, 174.9 nCPM)
- VWC2 (von Willebrand factor C domain containing 2): (group enriched, 279.8 nCPM)
- C12orf75 (chromosome 12 open reading frame 75): (cell type enhanced, 1102.3 nCPM)
- MAGEH1: (cell type enriched, 972.6 nCPM)
- RNF183: (cell type enhanced, 53.9 nCPM)
- C19orf81: (cell type enhanced, 113.9 nCPM)
- SMIM10: (cell type enhanced, 59.2 nCPM)
- IGHE: (group enriched, 8.4 nCPM)
- TAF7L (TATA-box binding protein associated factor 7 like): (cell type enriched, 256.1 nCPM)
- CLPSL1: (group enriched, 1181.2 nCPM)
- LRP8 (LDL receptor related protein 8): (group enriched, 199.3 nCPM)
- IFI44L: (cell type enhanced, 105.4 nCPM)
- SRMS: (cell type enhanced, 10.3 nCPM)
- CSPP1: (cell type enhanced, 493.3 nCPM)
- ADAM33 (ADAM metallopeptidase domain 33): (cell type enhanced, 103.2 nCPM)
- SHOC1 (shortage in chiasmata 1): (cell type enhanced, 373.1 nCPM)
- CLEC4M: (cell type enhanced, 26.8 nCPM)
- ATRAID: (cell type enhanced, 617.5 nCPM)
- DEFB114: (cell type enriched, 71.9 nCPM)
- ATP6V0D2 (ATPase H+ transporting V0 subunit d2): (cell type enhanced, 792.0 nCPM)
- ATXN1L: (cell type enhanced, 97.1 nCPM)
- MYEF2: (cell type enhanced, 216.5 nCPM)
- ISYNA1: (cell type enhanced, 648.8 nCPM)
- SS18: (cell type enhanced, 369.0 nCPM)
- DCAF8L2: (cell type enriched, 1306.0 nCPM)
- CYP4F2: (group enriched, 58.6 nCPM)
- ERAS: (cell type enhanced, 3.4 nCPM)
- SEL1L: (cell type enhanced, 399.9 nCPM)
- EDDM3B: (cell type enriched, 3064.8 nCPM)
- STK32C: (cell type enhanced, 98.0 nCPM)
- PAK3: (cell type enhanced, 877.4 nCPM)
- SGSM2: (cell type enhanced, 139.0 nCPM)
- CPLX2: (cell type enhanced, 95.9 nCPM)
- MYDGF: (cell type enhanced, 792.0 nCPM)
- AJM1: (cell type enhanced, 37.1 nCPM)
- PJA1: (cell type enhanced, 150.1 nCPM)
- GRIN2C: (cell type enhanced, 33.1 nCPM)
- ELSPBP1 (epididymal sperm binding protein 1): (cell type enriched, 3233.2 nCPM)
- STARD9: (cell type enhanced, 262.4 nCPM)
- RBM11: (cell type enriched, 425.3 nCPM)
- ENSG00000288520: (cell type enhanced, 28.6 nCPM)
- RFT1: (cell type enhanced, 61.3 nCPM)
- RHBDL1: (cell type enhanced, 28.1 nCPM)
- WIPF3: (group enriched, 597.7 nCPM)
- SERPINE2: (cell type enhanced, 675.6 nCPM)
- PABIR3: (cell type enhanced, 151.8 nCPM)
- TMEM106C: (cell type enhanced, 347.0 nCPM)
- CCR10: (group enriched, 30.0 nCPM)
- TCEAL2 (transcription elongation factor A like 2): (cell type enhanced, 182.5 nCPM)
- ERP27 (endoplasmic reticulum protein 27): (cell type enhanced, 179.6 nCPM)
- ZMYM3: (cell type enhanced, 101.3 nCPM)
- IFITM1: (cell type enhanced, 250.8 nCPM)
- PROK1: (group enriched, 160.6 nCPM)
- FOXI1: (group enriched, 353.1 nCPM)
- H2AC8: (cell type enhanced, 136.5 nCPM)
- PNKP: (cell type enhanced, 290.7 nCPM)
- LARP6: (cell type enhanced, 231.1 nCPM)
- SMARCA1: (cell type enhanced, 487.5 nCPM)
- BRWD3: (cell type enhanced, 501.5 nCPM)
- ASMT: (cell type enhanced, 4.1 nCPM)
